Organism: Saccharomyces cerevisiae S288C
Source: Saccharomyces Genome Database phenotype annotations

Genes whose perturbation gives this phenotype (3):
- PTK2 (protein kinase PTK2): null, classical genetics, increased tolerance to hygromycin B at concentrations toxic to wt cells PMID:38053573
- HRK1 (putative serine/threonine protein kinase HRK1): null, classical genetics, increased tolerance to hygromycin B at concentrations toxic to wt cells PMID:38053573
- PMA1 (H(+)-exporting P2-type ATPase PMA1): reduction of function, classical genetics, increased tolerance to hygromycin B at concentrations toxic to wt cells PMID:38053573

Phenotype: ionic stress resistance: increased (hygromycin B)
Parent terms: is a ionic stress resistance: increased
